Organism: Schizosaccharomyces pombe
Source: PomBase single-locus phenotype annotations

Genes whose perturbation gives this phenotype (1):
- glt1 (glutamate synthase Glt1): glu4- (unknown, Not assayed or wild type, cell growth assay) PMID:7903653

Phenotype: decreased cell population growth on leucine nitrogen source
A vegetative cell population phenotype in which cell growth is decreased relative to normal in a medium containing leucine as the nitrogen source.
Identifier: FYPO:0008020
Synonyms: decreased vegetative cell growth on leucine nitrogen source; reduced cell population growth on leucine nitrogen source
Parent terms: is a decreased vegetative cell population growth
